# HOXD9 (homeobox D9)

Organism: Homo sapiens
Source: ChIP-Atlas target genes
Method: ChIP-seq peaks within 5 kb of the transcription start site, averaged over public experiments; at most 1,000 genes are listed

Genes ranked by mean peak score (15):
MAMDC2, EMILIN2, RGPD2, RGPD1, MTRNR2L8, ISG15, AGRN, AMY2A, MTRNR2L2, MSH3, DHFR, MTRNR2L10, COL23A1, MTRNR2L9, ZEB1
